# optic nerve development

Organism: Canis lupus familiaris
Source: Gene Ontology annotations
Aspect: biological process
Evidence codes: IEA electronic annotation

The process whose specific outcome is the progression of the optic nerve over time, from its formation to the mature structure. The sensory optic nerve originates from the bipolar cells of the retina and conducts visual information to the brainstem. The optic nerve exits the back of the eye in the orbit, enters the optic canal, and enters the central nervous system at the optic chiasm (crossing) where the nerve fibers become the optic tract just prior to entering the hindbrain.

Genes annotated directly (1):
- TMEM126A (transmembrane protein 126A): involved in, IEA

Identifier: GO:0021554
Synonyms: cranial nerve 2 development; cranial nerve II development
Parent terms: is a cranial nerve development
